Compounds and their targets, Probes & Drugs
Organism: Homo sapiens

devazepide: CCK (biochemical pActivity 6.96); CCKBR (antagonist; biochemical pActivity 6.8; cellular pActivity 6.77); CCKAR (biochemical pActivity 6.1)
CCK4: CCK (biochemical pActivity 7.5)
GDP: CCK (biochemical pActivity 7.65); FUT7 (biochemical pActivity 5.64); FUT6 (biochemical pActivity 4.62)
NEUROMEDIN C: CCK (biochemical pActivity 8.01); GRPR (biochemical pActivity 7.3); NMBR (biochemical pActivity 6.85)
PENTAGASTRIN: CCK (biochemical pActivity 8.16)
Caerulein: CCK (biochemical pActivity 9.16)
A-71623: CCKAR (agonist; biochemical pActivity 5.72); CCKBR (biochemical pActivity 6.6)
PD136450: CCKAR (agonist; biochemical pActivity 5.9); CCKBR (biochemical pActivity 9.29)
PENTAGASTRIN: CCKAR (agonist; biochemical pActivity 6.2); CCKBR (agonist; biochemical pActivity 9.1)
Glaxo-11p: CCKAR (agonist; biochemical pActivity 7.2)
CE-326597: CCKAR (agonist; biochemical pActivity 7.5; cellular pActivity 7.46; drug target); CCKBR (cellular pActivity 6.77)
JMV180: CCKAR (agonist; biochemical pActivity 8.3)
SINCALIDE: CCKAR (agonist; biochemical pActivity 9.16; cellular pActivity 9.41; drug target); CCKBR (agonist; biochemical pActivity 9.95; cellular pActivity 9.52)
SR 146131: CCKAR (agonist; biochemical pActivity 9.3)
CCK-33: CCKAR (agonist; biochemical pActivity 9.3); CCKBR (agonist; biochemical pActivity 8.8); CCK (biochemical pActivity 9.05)
GI-181771X: CCKAR (agonist; cellular pActivity 8.04); CCKBR (cellular pActivity 8.41)
TARAZEPIDE: CCKAR (antagonist)
CI-1015: CCKAR (antagonist; biochemical pActivity 5.3); CCKBR (antagonist; biochemical pActivity 8.5)
Netazepide: CCKAR (antagonist; biochemical pActivity 7.5; cellular pActivity 7.53); CCKBR (inhibitor, antagonist; biochemical pActivity 9.7; cellular pActivity 9.86; drug target)
SC-50998: CCKAR (antagonist; biochemical pActivity 7.8)
JNJ-17156516: CCKAR (antagonist; biochemical pActivity 8.0)
IQM-97423: CCKAR (antagonist; biochemical pActivity 9.04)
T-0632: CCKAR (antagonist; biochemical pActivity 9.6); GLP1R (antagonist; biochemical pActivity 4.7)
PD189473: CCKAR (biochemical pActivity 4.0); CCKBR (biochemical pActivity 4.26)
TETRAGASTRIN: CCKAR (biochemical pActivity 4.44); CCKBR (biochemical pActivity 7.71; cellular pActivity 7.82)
CR-2345: CCKAR (biochemical pActivity 4.81); CCKBR (biochemical pActivity 6.16)
R-L3: CCKAR (biochemical pActivity 5.0); CCKBR (biochemical pActivity 4.89); KCNQ1 (activator; biochemical pActivity 6.0)
PD-137342: CCKAR (biochemical pActivity 5.37); CCKBR (biochemical pActivity 7.34)
CI-988: CCKAR (biochemical pActivity 5.37; cellular pActivity 5.98); CCKBR (antagonist; biochemical pActivity 9.2; cellular pActivity 9.86; drug target)
[3H]JB-93182: CCKAR (biochemical pActivity 5.44; cellular pActivity 5.4); CCKBR (antagonist; biochemical pActivity 8.95)
VL-2799: CCKAR (biochemical pActivity 5.49; cellular pActivity 5.55)
VL-1499: CCKAR (biochemical pActivity 5.4; cellular pActivity 5.4)
PD184206: CCKAR (biochemical pActivity 5.7); CCKBR (biochemical pActivity 7.33)
CCK-B Receptor Antagonist 2: CCKAR (biochemical pActivity 5.74); CCKBR (biochemical pActivity 9.37)
VL-0494: CCKAR (biochemical pActivity 5.75)
L-708474: CCKAR (biochemical pActivity 5.75); CCKBR (biochemical pActivity 9.55)
ICX5608837: CCKAR (biochemical pActivity 5.8); CCKBR (biochemical pActivity 6.89)
PD184208: CCKAR (biochemical pActivity 5.81); CCKBR (biochemical pActivity 6.5)
GV-150013: CCKAR (biochemical pActivity 5.95); CCKBR (antagonist; biochemical pActivity 9.41)
PD178878: CCKAR (biochemical pActivity 6.1)
